mitochondrial double-strand break repair via homologous recombination
Homo sapiens, Gene Ontology annotations

The repair of a double-strand break in mitochondrial DNA in which the broken DNA molecule is repaired using homologous sequences.

Identifier: GO:0097552
Synonyms: mtDSB repair via homologous recombination
Parent terms: is a recombinational repair; is a mitochondrial double-strand break repair
Aspect: biological process
Evidence codes: IBA biological aspect of ancestor

Genes annotated directly (1):
- MRE11 (MRE11 double strand break repair nuclease): involved in, IBA
